Organism: Homo sapiens
Source: Harmonizome dataset COMPARTMENTS Curated Protein Localization Evidence Scores 2025
Set type: cellular component
Association: protein-cellular component associations by integrating evidence from manual literature curation
Measurement: association by literature curation

Genes (9):
- PSMD4 (proteasome 26S subunit ubiquitin receptor, non-ATPase 4)
- PSMD1 (proteasome 26S subunit, non-ATPase 1)
- PSMD2 (proteasome 26S subunit ubiquitin receptor, non-ATPase 2)
- PSMC1 (proteasome 26S subunit, ATPase 1)
- PSMC2 (proteasome 26S subunit, ATPase 2)
- PSMC3 (proteasome 26S subunit, ATPase 3)
- PSMC4 (proteasome 26S subunit, ATPase 4)
- PSMC5 (proteasome 26S subunit, ATPase 5)
- PSMC6 (proteasome 26S subunit, ATPase 6)

Set: Proteasome regulatory particle, base subcomplex
The subcomplex of the proteasome regulatory particle that directly associates with the proteasome core complex. (Gene Ontology, GO_0008540)
Link: http://amigo.geneontology.org/amigo/term/GO:0008540
